Organism: Arabidopsis thaliana
Source: AGRIS AtRegNet (part 3 of 4)

DAP-seq targets, PMID 27203113, continued:
AT4G17920, AT4G17940, AT4G17950, AT4G17975, AT4G17990, AT4G18000, AT4G18030, AT4G18060, AT4G18250, AT4G18280, AT4G18282, AT4G18300, AT4G18320, AT4G18335, AT4G18340, AT4G18380, AT4G18422, AT4G18425, AT4G18490, AT4G18520, AT4G18530, AT4G18540, AT4G18570, AT4G18650, AT4G18660,
AT4G18670, AT4G18680, AT4G18900, AT4G18930, AT4G18940, AT4G18950, AT4G18975, AT4G19110, AT4G19112, AT4G19130, AT4G19140, AT4G19150, AT4G19190, AT4G19191, AT4G19220, AT4G19270, AT4G19380, AT4G19390, AT4G19410, AT4G19420, AT4G19430, AT4G19450, AT4G19452, AT4G19610, AT4G19720,
AT4G19730, AT4G19750, AT4G19760, AT4G19800, AT4G19820, AT4G19829, AT4G19830, AT4G19890, AT4G19950, AT4G19970, AT4G19980, AT4G20006, AT4G20040, AT4G20080, AT4G20190, AT4G20210, AT4G20230, AT4G20290, AT4G20310, AT4G20320, AT4G20325, AT4G20390, AT4G20760, AT4G20820, AT4G20830,
AT4G20840, AT4G20860, AT4G20880, AT4G20980, AT4G21140, AT4G21192, AT4G21213, AT4G21366, AT4G21437, AT4G21460, AT4G21520, AT4G21620, AT4G21640, AT4G21650, AT4G21660, AT4G21740, AT4G21745, AT4G21780, AT4G21820, AT4G21890, AT4G21902, AT4G21903, AT4G21920, AT4G21926, AT4G22020,
AT4G22066, AT4G22090, AT4G22110, AT4G22160, AT4G22190, AT4G22240, AT4G22265, AT4G22290, AT4G22320, AT4G22360, AT4G22380, AT4G22470, AT4G22485, AT4G22490, AT4G22505, AT4G22520, AT4G22530, AT4G22560, AT4G22580, AT4G22592, AT4G22610, AT4G22620, AT4G22640, AT4G22650, AT4G22760,
AT4G22770, AT4G22810, AT4G22830, AT4G22870, AT4G23000, AT4G23030, AT4G23080, AT4G23090, AT4G23271, AT4G23330, AT4G23420, AT4G23432, AT4G23470, AT4G23490, AT4G23493, AT4G23500, AT4G23520, AT4G23530, AT4G23540, AT4G23730, AT4G23740, AT4G23760, AT4G23820, AT4G23915, AT4G23950,
AT4G24050, AT4G24060, AT4G24090, AT4G24110, AT4G24130, AT4G24160, AT4G24170, AT4G24175, AT4G24310, AT4G24480, AT4G24530, AT4G24600, AT4G24610, AT4G24760, AT4G24780, AT4G24790, AT4G24805, AT4G24820, AT4G24830, AT4G24920, AT4G24970, AT4G24977, AT4G25020, AT4G25030, AT4G25090,
AT4G25170, AT4G25225, AT4G25250, AT4G25320, AT4G25386, AT4G25390, AT4G25410, AT4G25585, AT4G25620, AT4G25660, AT4G25707, AT4G25710, AT4G25730, AT4G25780, AT4G25835, AT4G25845, AT4G25870, AT4G25920, AT4G25930, AT4G25980, AT4G26005, AT4G26010, AT4G26030, AT4G26055, AT4G26120,
AT4G26130, AT4G26170, AT4G26365, AT4G26370, AT4G26390, AT4G26400, AT4G26460, AT4G26480, AT4G26540, AT4G26550, AT4G26670, AT4G26830, AT4G26870, AT4G26940, AT4G26980, AT4G27020, AT4G27050, AT4G27220, AT4G27240, AT4G27250, AT4G27350, AT4G27435, AT4G27510, AT4G27530, AT4G27560,
AT4G27585, AT4G27620, AT4G27700, AT4G27720, AT4G27790, AT4G27840, AT4G27850, AT4G27875, AT4G28020, AT4G28070, AT4G28080, AT4G28100, AT4G28140, AT4G28200, AT4G28230, AT4G28240, AT4G28310, AT4G28330, AT4G28340, AT4G28350, AT4G28380, AT4G28400, AT4G28405, AT4G28410, AT4G28420,
AT4G28430, AT4G28450, AT4G28460, AT4G28480, AT4G28550, AT4G28650, AT4G28670, AT4G28703, AT4G28706, AT4G28790, AT4G28800, AT4G28811, AT4G28930, AT4G29000, AT4G29020, AT4G29030, AT4G29070, AT4G29090, AT4G29100, AT4G29110, AT4G29120, AT4G29240, AT4G29250, AT4G29276, AT4G29281,
AT4G29310, AT4G29360, AT4G29390, AT4G29400, AT4G29440, AT4G29490, AT4G29520, AT4G29570, AT4G29580, AT4G29590, AT4G29610, AT4G29630, AT4G29640, AT4G29650, AT4G29690, AT4G29735, AT4G29780, AT4G29850, AT4G29905, AT4G29980, AT4G30000, AT4G30020, AT4G30040, AT4G30072, AT4G30090,
AT4G30097, AT4G30150, AT4G30230, AT4G30240, AT4G30250, AT4G30260, AT4G30350, AT4G30370, AT4G30390, AT4G30410, AT4G30500, AT4G30620, AT4G30650, AT4G30750, AT4G30780, AT4G30825, AT4G30830, AT4G30940, AT4G30970, AT4G31020, AT4G31115, AT4G31180, AT4G31250, AT4G31290, AT4G31320,
AT4G31340, AT4G31420, AT4G31430, AT4G31460, AT4G31470, AT4G31570, AT4G31640, AT4G31650, AT4G31760, AT4G31875, AT4G31880, AT4G31890, AT4G31930, AT4G31985, AT4G32000, AT4G32020, AT4G32030, AT4G32080, AT4G32090, AT4G32105, AT4G32110, AT4G32120, AT4G32190, AT4G32220, AT4G32250,
AT4G32272, AT4G32330, AT4G32340, AT4G32350, AT4G32378, AT4G32390, AT4G32460, AT4G32480, AT4G32530, AT4G32640, AT4G32700, AT4G32780, AT4G32800, AT4G32860, AT4G32920, AT4G33040, AT4G33060, AT4G33070, AT4G33110, AT4G33140, AT4G33150, AT4G33160, AT4G33180, AT4G33230, AT4G33310,
AT4G33370, AT4G33440, AT4G33467, AT4G33480, AT4G33490, AT4G33550, AT4G33660, AT4G33666, AT4G33730, AT4G33760, AT4G33770, AT4G33870, AT4G33900, AT4G33905, AT4G33920, AT4G33940, AT4G33945, AT4G33960, AT4G33970, AT4G33980, AT4G33985, AT4G34090, AT4G34170, AT4G34180, AT4G34215,
AT4G34220, AT4G34265, AT4G34280, AT4G34290, AT4G34300, AT4G34310, AT4G34360, AT4G34415, AT4G34480, AT4G34500, AT4G34540, AT4G34588, AT4G34600, AT4G34630, AT4G34670, AT4G34750, AT4G34760, AT4G34910, AT4G34930, AT4G34950, AT4G34960, AT4G34975, AT4G35025, AT4G35070, AT4G35080,
AT4G35140, AT4G35240, AT4G35320, AT4G35380, AT4G35400, AT4G35510, AT4G35610, AT4G35710, AT4G35730, AT4G35750, AT4G35810, AT4G35820, AT4G35850, AT4G35910, AT4G35985, AT4G36010, AT4G36032, AT4G36052, AT4G36090, AT4G36105, AT4G36150, AT4G36180, AT4G36195, AT4G36210, AT4G36230,
AT4G36245, AT4G36370, AT4G36510, AT4G36580, AT4G36610, AT4G36660, AT4G36680, AT4G36700, AT4G36750, AT4G36808, AT4G36840, AT4G36850, AT4G36925, AT4G36945, AT4G36960, AT4G36970, AT4G36980, AT4G36988, AT4G37130, AT4G37170, AT4G37250, AT4G37280, AT4G37380, AT4G37420, AT4G37432,
AT4G37445, AT4G37483, AT4G37520, AT4G37530, AT4G37550, AT4G37620, AT4G37660, AT4G37690, AT4G37895, AT4G37900, AT4G37920, AT4G38020, AT4G38030, AT4G38040, AT4G38090, AT4G38120, AT4G38140, AT4G38200, AT4G38215, AT4G38225, AT4G38250, AT4G38260, AT4G38340, AT4G38401, AT4G38405,
AT4G38410, AT4G38552, AT4G38640, AT4G38650, AT4G38660, AT4G38700, AT4G38710, AT4G38760, AT4G38780, AT4G38810, AT4G38825, AT4G38900, AT4G38932, AT4G39040, AT4G39050, AT4G39110, AT4G39170, AT4G39200, AT4G39240, AT4G39345, AT4G39360, AT4G39404, AT4G39470, AT4G39520, AT4G39550,
AT4G39560, AT4G39570, AT4G39580, AT4G39590, AT4G39600, AT4G39610, AT4G39675, AT4G39720, AT4G39745, AT4G39760, AT4G39780, AT4G39790, AT4G39795, AT4G39810, AT4G39820, AT4G39830, AT4G39838, AT4G39860, AT4G39952, AT4G39955, AT4G40000, AT4G40045, AT4G40050, AT4G40070, AT4G40080,
AT59, AT5G01010, AT5G01020, AT5G01030, AT5G01050, AT5G01110, AT5G01160, AT5G01170, AT5G01175, AT5G01200, AT5G01210, AT5G01215, AT5G01230, AT5G01250, AT5G01280, AT5G01300, AT5G01320, AT5G01350, AT5G01380, AT5G01420, AT5G01542, AT5G01590, AT5G01595, AT5G01650, AT5G01670,
AT5G01700, AT5G01710, AT5G01712, AT5G01715, AT5G01720, AT5G01732, AT5G01740, AT5G01780, AT5G01790, AT5G01849, AT5G01880, AT5G01881, AT5G01890, AT5G01910, AT5G01970, AT5G01980, AT5G01990, AT5G02021, AT5G02050, AT5G02090, AT5G02140, AT5G02160, AT5G02220, AT5G02240, AT5G02280,
AT5G02430, AT5G02450, AT5G02460, AT5G02530, AT5G02540, AT5G02640, AT5G02650, AT5G02710, AT5G02760, AT5G02850, AT5G02870, AT5G02890, AT5G02920, AT5G02970, AT5G02980, AT5G02990, AT5G03030, AT5G03060, AT5G03100, AT5G03110, AT5G03130, AT5G03140, AT5G03230, AT5G03285, AT5G03360,
AT5G03380, AT5G03390, AT5G03430, AT5G03435, AT5G03560, AT5G03590, AT5G03600, AT5G03620, AT5G03640, AT5G03660, AT5G03795, AT5G03810, AT5G03830, AT5G03900, AT5G03980, AT5G03990, AT5G04000, AT5G04160, AT5G04170, AT5G04235, AT5G04310, AT5G04390, AT5G04420, AT5G04440, AT5G04480,
AT5G04500, AT5G04520, AT5G04550, AT5G04600, AT5G04610, AT5G04670, AT5G04680, AT5G04690, AT5G04700, AT5G04710, AT5G04760, AT5G04800, AT5G04810, AT5G04910, AT5G04960, AT5G04970, AT5G05025, AT5G05050, AT5G05090, AT5G05140, AT5G05190, AT5G05230, AT5G05250, AT5G05300, AT5G05320,
AT5G05400, AT5G05550, AT5G05570, AT5G05657, AT5G05750, AT5G05790, AT5G05795, AT5G05820, AT5G05830, AT5G05965, AT5G05990, AT5G06050, AT5G06110, AT5G06165, AT5G06210, AT5G06270, AT5G06280, AT5G06330, AT5G06380, AT5G06440, AT5G06480, AT5G06520, AT5G06540, AT5G06560, AT5G06590,
AT5G06634, AT5G06670, AT5G06700, AT5G06790, AT5G06930, AT5G06980, AT5G07020, AT5G07030, AT5G07140, AT5G07315, AT5G07340, AT5G07420, AT5G07490, AT5G07570, AT5G07572, AT5G07600, AT5G07620, AT5G07670, AT5G07710, AT5G07730, AT5G07740, AT5G07760, AT5G07770, AT5G07800, AT5G07870,
AT5G07950, AT5G07960, AT5G07970, AT5G07980, AT5G08060, AT5G08090, AT5G08200, AT5G08230, AT5G08300, AT5G08320, AT5G08360, AT5G08390, AT5G08400, AT5G08450, AT5G08510, AT5G08540, AT5G08560, AT5G08580, AT5G08720, AT5G09210, AT5G09310, AT5G09390, AT5G09430, AT5G09445, AT5G09540,
AT5G09560, AT5G09620, AT5G09711, AT5G09760, AT5G09800, AT5G09820, AT5G09850, AT5G09880, AT5G09975, AT5G09976, AT5G09995, AT5G10010, AT5G10040, AT5G10070, AT5G10110, AT5G10120, AT5G10130, AT5G10150, AT5G10340, AT5G10350, AT5G10410, AT5G10420, AT5G10570, AT5G10630, AT5G10700,
AT5G10730, AT5G10750, AT5G10760, AT5G10770, AT5G10830, AT5G10900, AT5G10910, AT5G10920, AT5G10946, AT5G10990, AT5G11000, AT5G11070, AT5G11090, AT5G11140, AT5G11225, AT5G11230, AT5G11310, AT5G11325, AT5G11350, AT5G11416, AT5G11425, AT5G11460, AT5G11550, AT5G11570, AT5G11580,
AT5G11600, AT5G11620, AT5G11650, AT5G11700, AT5G11720, AT5G11750, AT5G11770, AT5G11840, AT5G11850, AT5G11900, AT5G11930, AT5G11940, AT5G11960, AT5G11970, AT5G11990, AT5G12000, AT5G12050, AT5G12100, AT5G12270, AT5G12323, AT5G12340, AT5G12410, AT5G12420, AT5G12460, AT5G12470,
AT5G12850, AT5G12920, AT5G12930, AT5G12940, AT5G12950, AT5G13030, AT5G13090, AT5G13100, AT5G13200, AT5G13210, AT5G13260, AT5G13310, AT5G13340, AT5G13360, AT5G13470, AT5G13500, AT5G13520, AT5G13548, AT5G13560, AT5G13590, AT5G13655, AT5G13760, AT5G13770, AT5G13810, AT5G13825,
AT5G13830, AT5G13920, AT5G13970, AT5G14011, AT5G14050, AT5G14090, AT5G14105, AT5G14110, AT5G14130, AT5G14210, AT5G14230, AT5G14240, AT5G14360, AT5G14370, AT5G14440, AT5G14450, AT5G14495, AT5G14500, AT5G14540, AT5G14580, AT5G14590, AT5G14680, AT5G14690, AT5G14700, AT5G14720,
AT5G14730, AT5G14790, AT5G14850, AT5G14860, AT5G14890, AT5G14900, AT5G14920, AT5G14940, AT5G14970, AT5G14990, AT5G15000, AT5G15010, AT5G15040, AT5G15050, AT5G15060, AT5G15070, AT5G15120, AT5G15140, AT5G15190, AT5G15200, AT5G15220, AT5G15260, AT5G15280, AT5G15300, AT5G15400,
AT5G15480, AT5G15500, AT5G15581, AT5G15620, AT5G15640, AT5G15660, AT5G15700, AT5G15740, AT5G15750, AT5G15810, AT5G15820, AT5G15870, AT5G15880, AT5G15940, AT5G16010, AT5G16030, AT5G16040, AT5G16100, AT5G16160, AT5G16200, AT5G16210, AT5G16220, AT5G16235, AT5G16280, AT5G16300,
AT5G16340, AT5G16350, AT5G16360, AT5G16380, AT5G16420, AT5G16460, AT5G16550, AT5G16650, AT5G16700, AT5G16730, AT5G16740, AT5G16860, AT5G16890, AT5G16960, AT5G17040, AT5G17070, AT5G17100, AT5G17150, AT5G17210, AT5G17250, AT5G17270, AT5G17280, AT5G17340, AT5G17350, AT5G17360,
AT5G17460, AT5G17510, AT5G17540, AT5G17600, AT5G17670, AT5G17700, AT5G17720, AT5G17760, AT5G17780, AT5G17795, AT5G17830, AT5G17847, AT5G17900, AT5G17930, AT5G17980, AT5G18130, AT5G18140, AT5G18200, AT5G18210, AT5G18220, AT5G18260, AT5G18310, AT5G18320, AT5G18350, AT5G18360,
AT5G18370, AT5G18403, AT5G18420, AT5G18430, AT5G18450, AT5G18460, AT5G18500, AT5G18540, AT5G18550, AT5G18600, AT5G18610, AT5G18710, AT5G18730, AT5G18850, AT5G18970, AT5G18980, AT5G18990, AT5G19025, AT5G19030, AT5G19060, AT5G19090, AT5G19095, AT5G19100, AT5G19110, AT5G19120,
AT5G19172, AT5G19190, AT5G19250, AT5G19257, AT5G19290, AT5G19350, AT5G19370, AT5G19430, AT5G19480, AT5G19485, AT5G19500, AT5G19570, AT5G19580, AT5G19630, AT5G19640, AT5G19670, AT5G19680, AT5G19700, AT5G19730, AT5G19740, AT5G19810, AT5G19840, AT5G19850, AT5G19860, AT5G19890,
AT5G19900, AT5G19960, AT5G20000, AT5G20050, AT5G20090, AT5G20110, AT5G20160, AT5G20550, AT5G20560, AT5G20600, AT5G20670, AT5G20700, AT5G20740, AT5G20790, AT5G20810, AT5G20820, AT5G20860, AT5G20870, AT5G20880, AT5G20885, AT5G20950, AT5G20970, AT5G21020, AT5G21070, AT5G21080,
AT5G21100, AT5G21105, AT5G21110, AT5G21130, AT5G21280, AT5G21535, AT5G21910, AT5G21940, AT5G21960, AT5G22070, AT5G22080, AT5G22100, AT5G22150, AT5G22190, AT5G22200, AT5G22310, AT5G22320, AT5G22340, AT5G22390, AT5G22430, AT5G22490, AT5G22550, AT5G22580, AT5G22620, AT5G22660,
AT5G22690, AT5G22760, AT5G22791, AT5G22810, AT5G22840, AT5G22850, AT5G22875, AT5G22930, AT5G23035, AT5G23100, AT5G23155, AT5G23160, AT5G23170, AT5G23212, AT5G23235, AT5G23250, AT5G23280, AT5G23330, AT5G23340, AT5G23360, AT5G23430, AT5G23460, AT5G23520, AT5G23535, AT5G23575,
AT5G23610, AT5G23680, AT5G23700, AT5G23710, AT5G23750, AT5G23760, AT5G23840, AT5G23850, AT5G23870, AT5G23890, AT5G23900, AT5G23920, AT5G23930, AT5G23950, AT5G23955, AT5G24000, AT5G24010, AT5G24040, AT5G24070, AT5G24080, AT5G24155, AT5G24165, AT5G24170, AT5G24200, AT5G24316,
AT5G24318, AT5G24320, AT5G24340, AT5G24350, AT5G24430, AT5G24450, AT5G24460, AT5G24500, AT5G24570, AT5G24580, AT5G24640, AT5G24760, AT5G24820, AT5G24980, AT5G24990, AT5G25010, AT5G25020, AT5G25070, AT5G25080, AT5G25100, AT5G25170, AT5G25210, AT5G25265, AT5G25280, AT5G25320,
AT5G25360, AT5G25425, AT5G25585, AT5G25750, AT5G25752, AT5G25800, AT5G25930, AT5G25950, AT5G25960, AT5G25990, AT5G26090, AT5G26110, AT5G26180, AT5G26220, AT5G26260, AT5G26330, AT5G26582, AT5G26600, AT5G26622, AT5G26630, AT5G26680, AT5G26730, AT5G26740, AT5G26790, AT5G26850,
AT5G26912, AT5G27095, AT5G27160, AT5G27247, AT5G27280, AT5G27310, AT5G27345, AT5G27370, AT5G27400, AT5G27410, AT5G27460, AT5G27470, AT5G27490, AT5G27510, AT5G27690, AT5G27715, AT5G27810, AT5G27870, AT5G27900, AT5G27920, AT5G27930, AT5G27980, AT5G27990, AT5G28040, AT5G28150,
AT5G28170, AT5G28237, AT5G28280, AT5G28295, AT5G28300, AT5G28442, AT5G28469, AT5G28500, AT5G28515, AT5G28622, AT5G28642, AT5G28750, AT5G28865, AT5G28919, AT5G29560, AT5G29577, AT5G30852, AT5G31804, AT5G32450, AT5G32470, AT5G32520, AT5G32875, AT5G33175, AT5G33230, AT5G33280,
AT5G33382, AT5G33405, AT5G33441, AT5G33533, AT5G34480, AT5G34500, AT5G34790, AT5G34868, AT5G34871, AT5G34930, AT5G35090, AT5G35100, AT5G35160, AT5G35170, AT5G35180, AT5G35200, AT5G35370, AT5G35460, AT5G35510, AT5G35570, AT5G35605, AT5G35631, AT5G35660, AT5G35698, AT5G35760,
AT5G35777, AT5G35805, AT5G35830, AT5G35860, AT5G35870, AT5G35926, AT5G35930, AT5G35935, AT5G35960, AT5G35965, AT5G35970, AT5G36100, AT5G36160, AT5G36210, AT5G36260, AT5G36900, AT5G36930, AT5G36937, AT5G37070, AT5G37130, AT5G37145, AT5G37160, AT5G37170, AT5G37250, AT5G37270,
AT5G37310, AT5G37380, AT5G37381, AT5G37445, AT5G37470, AT5G37475, AT5G37476, AT5G37478, AT5G37480, AT5G37485, AT5G37540, AT5G37550, AT5G37560, AT5G37620, AT5G37790, AT5G37795, AT5G37840, AT5G37980, AT5G38100, AT5G38212, AT5G38240, AT5G38250, AT5G38300, AT5G38310, AT5G38314,
AT5G38340, AT5G38393, AT5G38400, AT5G38600, AT5G38610, AT5G38640, AT5G38670, AT5G38710, AT5G38720, AT5G38750, AT5G38790, AT5G38820, AT5G38975, AT5G38990, AT5G39020, AT5G39030, AT5G39090, AT5G39370, AT5G39380, AT5G39390, AT5G39410, AT5G39470, AT5G39533, AT5G39535, AT5G39560,
AT5G39600, AT5G39730, AT5G39785, AT5G39940, AT5G39970, AT5G40000, AT5G40040, AT5G40070, AT5G40140, AT5G40150, AT5G40310, AT5G40316, AT5G40348, AT5G40450, AT5G40460, AT5G40470, AT5G40540, AT5G40600, AT5G40620, AT5G40660, AT5G40690, AT5G40720, AT5G40790, AT5G40800, AT5G40830,
AT5G40860, AT5G40880, AT5G41130, AT5G41140, AT5G41180, AT5G41190, AT5G41270, AT5G41290, AT5G41320, AT5G41330, AT5G41380, AT5G41400, AT5G41401, AT5G41450, AT5G41460, AT5G41470, AT5G41494, AT5G41540, AT5G41580, AT5G41590, AT5G41620, AT5G41670, AT5G41710, AT5G41755, AT5G41760,
AT5G41800, AT5G41810, AT5G41850, AT5G41860, AT5G41870, AT5G41900, AT5G41908, AT5G41920, AT5G41940, AT5G41950, AT5G42050, AT5G42060, AT5G42070, AT5G42110, AT5G42120, AT5G42190, AT5G42200, AT5G42210, AT5G42320, AT5G42405, AT5G42420, AT5G42440, AT5G42560, AT5G42570, AT5G42635,
AT5G42720, AT5G42730, AT5G42825, AT5G42840, AT5G42850, AT5G42860, AT5G42955, AT5G43015, AT5G43020, AT5G43030, AT5G43066, AT5G43100, AT5G43120, AT5G43150, AT5G43190, AT5G43240, AT5G43400, AT5G43410, AT5G43420, AT5G43440, AT5G43450, AT5G43520, AT5G43530, AT5G43590, AT5G43620,
AT5G43640, AT5G43660, AT5G43670, AT5G43680, AT5G43690, AT5G43822, AT5G43870, AT5G43950, AT5G44005, AT5G44040, AT5G44060, AT5G44080, AT5G44170, AT5G44220, AT5G44230, AT5G44260, AT5G44286, AT5G44310, AT5G44320, AT5G44350, AT5G44400, AT5G44410, AT5G44417, AT5G44440, AT5G44540,
AT5G44565, AT5G44568, AT5G44570, AT5G44575, AT5G44600, AT5G44630, AT5G44660, AT5G44680, AT5G44710, AT5G44820, AT5G44850, AT5G44900, AT5G44960, AT5G45000, AT5G45113, AT5G45220, AT5G45275, AT5G45280, AT5G45350, AT5G45360, AT5G45410, AT5G45530, AT5G45640, AT5G45650, AT5G45670,
AT5G45700, AT5G45715, AT5G45730, AT5G45880, AT5G45920, AT5G46030, AT5G46040, AT5G46080, AT5G46120, AT5G46170, AT5G46195, AT5G46200, AT5G46260, AT5G46595, AT5G46600, AT5G46610, AT5G46630, AT5G46640, AT5G46730, AT5G46820, AT5G46870, AT5G46874, AT5G46890, AT5G46900, AT5G47020,
AT5G47030, AT5G47050, AT5G47090, AT5G47210, AT5G47229, AT5G47290, AT5G47360, AT5G47380, AT5G47420, AT5G47455, AT5G47460, AT5G47480, AT5G47540, AT5G47550, AT5G47570, AT5G47590, AT5G47600, AT5G47660, AT5G47830, AT5G47860, AT5G47950, AT5G48020, AT5G48140, AT5G48240, AT5G48270,
AT5G48360, AT5G48480, AT5G48500, AT5G48550, AT5G48560, AT5G48570, AT5G48655, AT5G48730, AT5G48760, AT5G48770, AT5G48780, AT5G48790, AT5G48860, AT5G48900, AT5G48970, AT5G49110, AT5G49138, AT5G49170, AT5G49180, AT5G49215, AT5G49220, AT5G49280, AT5G49320, AT5G49334, AT5G49350,
AT5G49370, AT5G49440, AT5G49470, AT5G49525, AT5G49530, AT5G49555, AT5G49560, AT5G49580, AT5G49600, AT5G49640, AT5G49665, AT5G49680, AT5G49700, AT5G49710, AT5G49790, AT5G49840, AT5G49850, AT5G49920, AT5G49945, AT5G49960, AT5G50000, AT5G50010, AT5G50011, AT5G50012, AT5G50020,
AT5G50040, AT5G50090, AT5G50130, AT5G50150, AT5G50170, AT5G50175, AT5G50230, AT5G50270, AT5G50350, AT5G50360, AT5G50450, AT5G50460, AT5G50780, AT5G50860, AT5G50890, AT5G50910, AT5G50970, AT5G50990, AT5G51110, AT5G51260, AT5G51280, AT5G51300, AT5G51360, AT5G51380, AT5G51420,
AT5G51440, AT5G51490, AT5G51500, AT5G51510, AT5G51560, AT5G51570, AT5G51590, AT5G51670, AT5G51680, AT5G51770, AT5G51800, AT5G51890, AT5G51900, AT5G51910, AT5G51920, AT5G51930, AT5G51960, AT5G52050, AT5G52055, AT5G52130, AT5G52145, AT5G52150, AT5G52420, AT5G52430, AT5G52530,
AT5G52540, AT5G52660, AT5G52815, AT5G52840, AT5G52880, AT5G52890, AT5G52901, AT5G52970, AT5G53010, AT5G53030, AT5G53050, AT5G53070, AT5G53080, AT5G53220, AT5G53230, AT5G53260, AT5G53270, AT5G53330, AT5G53440, AT5G53486, AT5G53500, AT5G53588, AT5G53590, AT5G53620, AT5G53710,
AT5G53750, AT5G53770, AT5G53850, AT5G53905, AT5G54040, AT5G54067, AT5G54100, AT5G54145, AT5G54206, AT5G54210, AT5G54240, AT5G54400, AT5G54520, AT5G54531, AT5G54540, AT5G54585, AT5G54630, AT5G54661, AT5G54700, AT5G54720, AT5G54855, AT5G54920, AT5G54990, AT5G55010, AT5G55040,
AT5G55060, AT5G55070, AT5G55100, AT5G55110, AT5G55135, AT5G55180, AT5G55210, AT5G55330, AT5G55340, AT5G55350, AT5G55360, AT5G55370, AT5G55410, AT5G55440, AT5G55507, AT5G55550, AT5G55560, AT5G55570, AT5G55580, AT5G55610, AT5G55670, AT5G55680, AT5G55780, AT5G55855, AT5G55860,
AT5G55893, AT5G55980, AT5G56020, AT5G56040, AT5G56050, AT5G56070, AT5G56100, AT5G56140, AT5G56160, AT5G56220, AT5G56240, AT5G56310, AT5G56350, AT5G56400, AT5G56460, AT5G56560, AT5G56590, AT5G56730, AT5G56840, AT5G56850, AT5G56865, AT5G56880, AT5G56890, AT5G56960, AT5G56980,
AT5G56990, AT5G57010, AT5G57035, AT5G57040, AT5G57060, AT5G57070, AT5G57080, AT5G57120, AT5G57123, AT5G57130, AT5G57170, AT5G57181, AT5G57310, AT5G57340, AT5G57345, AT5G57391, AT5G57510, AT5G57570, AT5G57700, AT5G57710, AT5G57770, AT5G57785, AT5G57830, AT5G57970, AT5G58000,
AT5G58005, AT5G58020, AT5G58090, AT5G58150, AT5G58210, AT5G58300, AT5G58375, AT5G58390, AT5G58400, AT5G58410, AT5G58480, AT5G58520, AT5G58530, AT5G58540, AT5G58570, AT5G58680, AT5G58750, AT5G58900, AT5G58930, AT5G58990, AT5G59000, AT5G59020, AT5G59050, AT5G59070, AT5G59080,
AT5G59100, AT5G59130, AT5G59140, AT5G59170, AT5G59210, AT5G59230, AT5G59250, AT5G59305, AT5G59360, AT5G59385, AT5G59450, AT5G59662, AT5G59670, AT5G59690, AT5G59732, AT5G59760, AT5G59770, AT5G59790, AT5G59945, AT5G59990, AT5G60060, AT5G60070, AT5G60080, AT5G60160, AT5G60190,
AT5G60250, AT5G60260, AT5G60380, AT5G60430, AT5G60460, AT5G60560, AT5G60580, AT5G60615, AT5G60680, AT5G60700, AT5G60710, AT5G60760, AT5G60800, AT5G60820, AT5G60840, AT5G60930, AT5G60966, AT5G60978, AT5G60980, AT5G60990, AT5G61050, AT5G61140, AT5G61170, AT5G61200, AT5G61240,
AT5G61280, AT5G61290, AT5G61330, AT5G61350, AT5G61360, AT5G61390, AT5G61412, AT5G61470, AT5G61490, AT5G61495, AT5G61510, AT5G61520, AT5G61530, AT5G61560, AT5G61570, AT5G61610, AT5G61620, AT5G61660, AT5G61710, AT5G61800, AT5G61865, AT5G61880, AT5G61890, AT5G61990, AT5G62065,
AT5G62080, AT5G62130, AT5G62140, AT5G62210, AT5G62280, AT5G62290, AT5G62330, AT5G62340, AT5G62350, AT5G62400, AT5G62440, AT5G62560, AT5G62580, AT5G62623, AT5G62650, AT5G62660, AT5G62720, AT5G62770, AT5G62780, AT5G62820, AT5G62840, AT5G62865, AT5G62890, AT5G62900, AT5G62930,
AT5G62960, AT5G63010, AT5G63087, AT5G63100, AT5G63130, AT5G63170, AT5G63180, AT5G63190, AT5G63240, AT5G63350, AT5G63370, AT5G63380, AT5G63390, AT5G63410, AT5G63440, AT5G63480, AT5G63520, AT5G63630, AT5G63690, AT5G63820, AT5G63930, AT5G63940, AT5G63990, AT5G64090, AT5G64100,
AT5G64110, AT5G64120, AT5G64160, AT5G64230, AT5G64250, AT5G64320, AT5G64380, AT5G64420, AT5G64430, AT5G64450, AT5G64480, AT5G64572, AT5G64640, AT5G64650, AT5G64680, AT5G64710, AT5G64730, AT5G64735, AT5G64790, AT5G64910, AT5G65100, AT5G65120, AT5G65130, AT5G65170, AT5G65205,
AT5G65207, AT5G65220, AT5G65290, AT5G65300, AT5G65305, AT5G65320, AT5G65340, AT5G65400, AT5G65440, AT5G65470, AT5G65480, AT5G65520, AT5G65530, AT5G65570, AT5G65590, AT5G65615, AT5G65620, AT5G65650, AT5G65660, AT5G65685, AT5G65740, AT5G65850, AT5G65860, AT5G65880, AT5G65900,
AT5G65920, AT5G65960, AT5G65990, AT5G66053, AT5G66150, AT5G66220, AT5G66240, AT5G66310, AT5G66420, AT5G66440, AT5G66470, AT5G66500, AT5G66560, AT5G66580, AT5G66590, AT5G66600, AT5G66607, AT5G66650, AT5G66660, AT5G66720, AT5G66740, AT5G66755, AT5G66770, AT5G66790, AT5G66810,
AT5G66815, AT5G66816, AT5G66840, AT5G66860, AT5G66940, AT5G66985, AT5G67000, AT5G67010, AT5G67020, AT5G67090, AT5G67130, AT5G67170, AT5G67290, AT5G67340, AT5G67350, AT5G67385, AT5G67411, AT5G67430, AT5G67455, AT5G67460, AT5G67490, AT5G67550, AT5G67610, AT5G67630, AT5G67640,
AT5MAT, ATA1, ATAB2, ATAF1, ATARCA, AtATG18a, ATB BETA, ATB' GAMMA, ATBCAT-5, ATBET12, ATBETAFRUCT4, ATBRXL2, AtCaN2, AtCDC48B, AtCDC48C, ATCHR12, ATCHX13, ATCHX5, ATCHX7, ATCHX8, ATCRT1, ATCSA-1, ATCSLA09, ATCSLB05, ATCSLC08,
ATCTH, ATE1, ATECP31, ATERDJ3A, ATG18C, ATG18G, ATG6, ATG8C, ATG8E, ATG8G, ATG8H, ATGA2OX1, ATGLR1.2, ATGP4, ATH9, ATHAL3B, ATHB13, AtHB23, ATHM3, ATHXK4, ATI1, AtIPCS2, AtIPCS3, ATK1, ATK2,
ATK3, AtkdsA1, ATL15, ATL2, ATL4, ATL43, ATL5, ATL6, ATL63, ATL8, ATL9, ATLP-1, ATM, ATMAP4K ALPHA1, ATMAP65-6, ATMDAR2, ATML1, ATMRK1, ATMS1, ATN1, ATNTT2, ATP-PRT2, ATPC2, ATPD, ATPMEPCRB,
ATPMEPCRC, ATPMEPCRD, AtPOT1a, ATPXG2, ATR2, ATRBP45C, ATRER1C1, AtRZ-1c, ATS1, ATS3, AtS40-3, ATSAC1B, ATSIK, ATSYTF, ATTPS6, ATU2AF35A, ATU2AF65A, ATX1, ATX2, ATXR2, ATZW10, AUF1, AUF2, AUG1, AUG2,
AUG4, AUG5, AUL1, AUR2, AUX1, AVA-P2, AVA-P4, AVP1, AXR3, AXS1, AXS2, AZG1, AZG2, AZI1, B120, B160, B73, BAG1, BAG2, BAG3, BAG5, BAM1, BAM5, BAM7, BAP2,
BAS, BASS2, BAT1, BB, BBD1, BBM, BBX10, BBX12, BBX13, BBX14, BBX15, BBX16, BBX17, BBX18, BBX19, BBX21, BBX26, BBX28, BBX30, BBX31, BCA4, BCA5, BCAT3, BCB, BCCP2,
BCP1, BDG1, BEE1, BEE2, BEH1, BEH3, BEH4, BEL1, BEL10, BEN1, BES1, BET9, BETA-OHASE 1, BETA-TIP, BETA-VPE, BG1, BG3, BGAL10, BGAL12, BGAL14, BGAL16, BGAL2, BGAL3, BGAL5, BGAL8,
BGAL9, BGL2, BGLU1, BGLU10, BGLU15, BGLU16, BGLU17, BGLU18, BGLU19, BGLU25, BGLU28, BGLU29, BGLU3, BGLU31, BGLU33, BGLU36, BGLU45, BGLU47, BGLU6, BGLU8, BGLU9, BG_PPAP, bHLH093, BHLH100, BHLH32,
bHLH38, bHLH39, BHLH92, BIA1, BIGYIN, BIL4, BIM1, BIN2, BIO1, BIP1, BIP2, BKI1, BLH2, BLH3, BLH4, BLH5, BLH8, BLI, BLOS1, BME3, BMY2, BMY3, BNQ2, BON1, BON2,
BOP1, BOP2, BOR5, BPA1, BPC5, BPC6, BPC7, BPEp, BPM1, BPM2, BPM4, BR6OX2, BRD4, BRG1, BRG2, BRG3, BRH1, BRI1, BRIZ1, BRL2, BRU6, BRXL1, BRXL4, BS1, BSK1,
BSK10, BSK11, BSK2, BSK3, BSK4, BSK6, BSK7, BSK9, BSL2, BSL3, BT1, BT2, BT3, BTF3, BTI1, BTI3, BUB3.1, BUBR1, BUD2, BXL1, BXL2, BXL3, BZIP17, bZIP2, BZIP25,
BZIP28, BZIP34, bZIP44, bZIP5, bZIP52, BZIP60, BZIP61, bZIP7, BZO1, BZO2H1, BZO2H3, BZR1, c-NAD-MDH2, C/VIF1, C/VIF2, C4H, CA1, CAC1, CAC2, CAD5, CAD6, CAF1a, CAF1b, CAF2, CAK1AT,
CAK4, CAM3, CAM4, CAM5, CAMBP25, CAND1, Cand6, CAO, CAP1, CARAB-AK-LYS, CARB, CASP1, CAT2, CAT3, CAT4, CAT5, CAT6, CAT7, CAT9, CAX1, CAX11, CAX2, CAX7, CB5-A, CB5-C,
CB5-E, CBF1, CBF2, CBF4, CBL, CBL10, CBL3, CBSX5, CCB3, CCD7, CCD8, CcdA, CCP2, CCP3, CCR1, CCR2, CCR3, CCR4, CCS52A2, CCT1, CDC2, cdc2cAt, CDC48B, CDC48C, CDC6,
CDEF1, CDF1, CDF3, CDI, CDKB1;2, CDKC2, CDKC;1, CDKD1;3, CDKE;1, CDPK1, CDPK6, CDR1, CDS4, CDT1, CDT1A, CEG, CEJ1, CEL2, CEL3, CEL5, CEN2, CEP3, CER2, CER3, CER7,
CESA1, CESA2, CESA5, CESA6, CEV1, CFM2, CGR3, CHAL, CHAT, CHB3, CHC1, ChiC, CHL, CHL-CPN10, ChlAKR, CHLM, CHR1, CHR11, CHR17, CHR5, CHX14, CHX16, CHX18, CHX20, CHX21,
CHX24, CHX25, CHX26, chx28, CHX4, CHX6A, CHX9, CIA2, CIB1, CIB22, CIB5, cICDH, CID11, CID12, CID9, CIL, CINV1, CINV2, CIP1, CIP7, CIP8, CIPK12, CIPK13, CIPK15, CIPK16,
CIPK18, CIPK22, CIPK25, CIPK4, CIPK5, CIPK9, CK1, CKB1, ckl12, CKL13, ckl4, CKL6, ckl8, CKS, CKX2, CKX3, CKX4, CKX5, CKX7, CLA1, CLASP, CLC-A, CLC-C, CLC-D, CLC-E,
CLC-F, CLC2, CLE12, CLE13, CLE14, CLE16, CLE17, CLE20, CLE25, CLE27, CLE41, CLE43, CLE45, CLE5, CLE6, CLE8, CLH1, CLH2, CLL2, CLPB2, CLPB3, CLPC1, CLPS3, CLPS5, CLS,
CLT1, CLT2, CLT3, CLUB, CLV1, CML41, CMPG1, CMPG2, CMT1, CNGC10, CNGC15, CNGC16, CNGC18, CNGC4, CNGC5, CNI1, CNX2, CNX5, CNX7, COB, COBL11, COBL5, COBL7, COBL8, COG0212

Transcription factor: AT4G16750
